Organism: Homo sapiens
Source: miEAA, miRPathDB Reactome mature

microRNAs (11):
hsa-miR-155-5p, hsa-miR-200a-3p, hsa-miR-203a-3p, hsa-miR-21-5p, hsa-miR-221-3p, hsa-miR-223-3p, hsa-miR-4301, hsa-miR-4643, hsa-miR-4789-3p, hsa-miR-6877-5p, hsa-miR-8485

microRNA set: Signaling by cytosolic FGFR1 fusion mutants
